Gene set: Regulatory T cell - Blood
Species: Homo sapiens
Database: Enrichr library HuBMAP ASCTplusB augmented 2022
Set type: marker genes of a cell type
Resource: https://hubmapconsortium.github.io/ccf-asct-reporter/

Genes (105):
- ANO9 (anoctamin 9)
- AQP3 (aquaporin 3 (Gill blood group))
- BCL11B (BCL11 transcription factor B)
- CAMK4 (calcium/calmodulin dependent protein kinase IV)
- CCR6 (C-C motif chemokine receptor 6)
- CCR7 (C-C motif chemokine receptor 7)
- CD2 (CD2 molecule)
- CD247 (CD247 molecule)
- CD27 (CD27 molecule)
- CD28 (CD28 molecule)
- CD3D (CD3 delta subunit of T-cell receptor complex)
- CD3E (CD3 epsilon subunit of T-cell receptor complex)
- CD3G (CD3 gamma subunit of T-cell receptor complex)
- CD40LG (CD40 ligand)
- CD5 (CD5 molecule)
- CD6 (CD6 molecule)
- CD7 (CD7 molecule)
- CD8B (CD8 subunit beta)
- CD96 (CD96 molecule)
- CLEC2D (C-type lectin domain family 2 member D)
- EEIG1 (estrogen-induced osteoclastogenesis regulator 1)
- ETS1 (ETS proto-oncogene 1, transcription factor)
- FCMR (Fc mu receptor)
- FLT3LG (fms related receptor tyrosine kinase 3 ligand)
- FOXP3 (forkhead box P3)
- GATA3 (GATA binding protein 3)
- GIMAP5 (GTPase, IMAP family member 5)
- GRAP2 (GRB2 related adaptor protein 2)
- GZMA (granzyme A)
- GZMK (granzyme K)
- GZMM (granzyme M)
- HAPLN3 (hyaluronan and proteoglycan link protein 3)
- ICOS (inducible T cell costimulator)
- IKZF3 (IKAROS family zinc finger 3)
- IL24 (interleukin 24)
- IL2RB (interleukin 2 receptor subunit beta)
- IL32 (interleukin 32)
- IL7R (interleukin 7 receptor)
- ITK (IL2 inducible T cell kinase)
- KLRB1 (killer cell lectin like receptor B1)
- LAT (linker for activation of T cells)
- LBH (LBH regulator of Wnt signaling pathway)
- LCK (LCK proto-oncogene, Src family tyrosine kinase)
- LEF1 (lymphoid enhancer binding factor 1)
- LTB (lymphotoxin beta)
- MAL (mal, T cell differentiation protein (MAL blood group))
- NELL2 (neural EGFL like 2)
- NLRC3 (NLR family CARD domain containing 3)
- P2RY10 (P2Y receptor family member 10)
- PCED1B (PC-esterase domain containing 1B)
- PIK3IP1 (phosphoinositide-3-kinase interacting protein 1)
- PLEKHB1 (pleckstrin homology domain containing B1)
- PRF1 (perforin 1)
- PVRIG (PVR related immunoglobulin domain containing)
- PYHIN1 (pyrin and HIN domain family member 1)
- RASGRP1 (RAS guanyl releasing protein 1)
- RNF157 (ring finger protein 157)
- RP11-23J18.1
- S1PR1 (sphingosine-1-phosphate receptor 1)
- SAMD3 (sterile alpha motif domain containing 3)
- SCML4 (Scm polycomb group protein like 4)
- SEPTIN1 (septin 1)
- SH2D1A (SH2 domain containing 1A)
- SH2D2A (SH2 domain containing 2A)
- SIGIRR (single Ig and TIR domain containing)
- SIRPG (signal regulatory protein gamma)
- SIT1 (signaling threshold regulating transmembrane adaptor 1)
- SKAP1 (src kinase associated phosphoprotein 1)
- SLAMF6 (SLAM family member 6)
- SPOCK2 (SPARC (osteonectin), cwcv and kazal like domains proteoglycan 2)
- TBX21 (T-box transcription factor 21)
- TC2N (tandem C2 domains, nuclear)
- TCF7 (transcription factor 7)
- TESPA1 (thymocyte expressed, positive selection associated 1)
- THEMIS (thymocyte selection associated)
- TIGIT (T cell immunoreceptor with Ig and ITIM domains)
- TMEM204 (transmembrane protein 204)
- TNFRSF25 (TNF receptor superfamily member 25)
- TNFRSF4 (TNF receptor superfamily member 4)
- TRAC (T cell receptor alpha constant)
- TRAT1 (T cell receptor associated transmembrane adaptor 1)
- TRAV12-2 (T cell receptor alpha variable 12-2)
- TRAV12-3 (T cell receptor alpha variable 12-3)
- TRAV13-1 (T cell receptor alpha variable 13-1)
- TRAV13-2 (T cell receptor alpha variable 13-2)
- TRAV17 (T cell receptor alpha variable 17)
- TRAV4 (T cell receptor alpha variable 4)
- TRAV8-2 (T cell receptor alpha variable 8-2)
- TRAV8-6 (T cell receptor alpha variable 8-6)
- TRBC1 (T cell receptor beta constant 1)
- TRBC2 (T cell receptor beta constant 2)
- TRBV19 (T cell receptor beta variable 19)
- TRBV2 (T cell receptor beta variable 2)
- TRBV20-1 (T cell receptor beta variable 20-1)
- TRBV29-1 (T cell receptor beta variable 29-1)
- TRBV3-1 (T cell receptor beta variable 3-1)
- TRBV5-1 (T cell receptor beta variable 5-1)
- TRBV6-5 (T cell receptor beta variable 6-5)
- TRBV7-2 (T cell receptor beta variable 7-2)
- TRBV7-9 (T cell receptor beta variable 7-9)
- TRDC (T cell receptor delta constant)
- TXK (TXK tyrosine kinase)
- UBASH3A (ubiquitin associated and SH3 domain containing A)
- ZAP70 (zeta chain of T cell receptor associated protein kinase 70)
- ZNF831 (zinc finger protein 831)
